GO term: vitamin transmembrane transporter activity
Species: Xenopus laevis
Database: Gene Ontology annotations
Description: Enables the transfer of a vitamin from one side of a membrane to the other.
Identifier: GO:0090482
Parent terms: is a transmembrane transporter activity
Child terms with annotated genes: folic acid transmembrane transporter activity (1); thiamine transmembrane transporter activity (2); riboflavin transmembrane transporter activity (2); retinol transmembrane transporter activity (5)
Aspect: molecular function
Evidence codes: IEA electronic annotation

Genes annotated directly: enables, IEA (6):
- slc19a1.L (solute carrier family 19 (folate transporter), member 1 L homeolog)
- slc5a6.L (solute carrier family 5 (sodium/multivitamin and iodide cotransporter), member 6 L homeolog)
- gc.S (group-specific component (vitamin D binding protein) S homeolog)
- slc19a2.S (solute carrier family 19 member 2 S homeolog)
- slc19a3.L (solute carrier family 19 member 3 gene 1 L homeolog)
- slc19a3.2.L (solute carrier family 19 member 3 gene 2 L homeolog)

Further genes annotated to more specific terms (8):
- rbp4.L (retinol binding protein 4 L homeolog)
- rbp4.S (retinol binding protein 4 S homeolog)
- rbp4l.L (retinol binding protein 4, like L homeolog)
- scrt2.L (scratch family transcriptional repressor 2 L homeolog)
- slc25a19.L (solute carrier family 25 (mitochondrial thiamine pyrophosphate carrier), member 19 L homeolog)
- slc52a1.L (solute carrier family 52 (riboflavin transporter), member 1 L homeolog)
- stra6.L (signaling receptor and transporter of retinol STRA6 L homeolog)
- stra6.S (signaling receptor and transporter of retinol STRA6 S homeolog)
